protein autophosphorylation
Canis lupus familiaris, Gene Ontology annotations

The phosphorylation by a protein of one or more of its own amino acid residues (cis-autophosphorylation), or residues on an identical protein (trans-autophosphorylation).

Identifier: GO:0046777
Synonyms: protein amino acid autophosphorylation
Parent terms: is a protein phosphorylation
Aspect: biological process
Evidence codes: ISS sequence or structural similarity

Genes annotated directly (1):
- PDGFRB (platelet derived growth factor receptor beta): involved in, ISS
